Organism: Homo sapiens
Source: Gene Ontology annotations
Aspect: molecular function
Evidence codes: EXP inferred from experiment; IBA biological aspect of ancestor; IDA direct assay; IEA electronic annotation; NAS non-traceable author statement; TAS traceable author statement

Genes annotated directly (2):
- XYLT1: enables, IDA PMID:11087729; TAS PMID:11099377; EXP PMID:15294915; EXP PMID:15461586; 7 more
- XYLT2: enables, NAS PMID:11099377; IDA PMID:17189265; IDA PMID:18023272; IDA PMID:25748573; 4 more

GO term: protein xylosyltransferase activity
Catalysis of the transfer of a beta-D-xylosyl residue from UDP-D-xylose to the serine hydroxyl group of an acceptor protein substrate.
Identifier: GO:0030158
Synonyms: peptide O-xylosyltransferase activity
Parent terms: is a UDP-xylosyltransferase activity; is a catalytic activity, acting on a protein
